# dopamine biosynthetic process from tyrosine (GO:0006585)

Organism: Drosophila melanogaster
Source: FlyEnrichr library GO Biological Process GeneRIF Predicted zscore
Set type: genes predicted for the term from their co-expression with genes already linked to it

Genes (54):
- AGO1 (Argonaute-1)
- alpha-Spec (alpha Spectrin)
- Asx (Additional sex combs)
- bchs (blue cheese)
- beta-Spec (beta Spectrin)
- bun (bunched)
- CadN (Cadherin-N)
- Cadps (Calcium-dependent secretion activator)
- CenG1A (Centaurin gamma 1A)
- cno (canoe)
- crb (crumbs)
- ct (cut)
- Dab (Disabled)
- DCP2 (Decapping protein 2)
- DIP2 (DISCO Interacting Protein 2)
- dlg1 (discs large 1)
- Dys (Dystrophin)
- EcR (Ecdysone receptor)
- Eph (Eph receptor tyrosine kinase)
- Ephrin (ephrin)
- ewg (erect wing)
- Fak (Focal adhesion kinase)
- Itpr (Inositol 1,4,5,-trisphosphate receptor)
- jing (jing)
- Khc-73 (Kinesin heavy chain 73)
- kug (kugelei)
- Lar (Leukocyte-antigen-related-like)
- Nf1 (Neurofibromin 1)
- Nrx-IV (Neurexin IV)
- pan (pangolin)
- par-1 (par-1)
- Pcf11 (Pcf11 cleavage and polyadenylation factor subunit)
- PlexA (Plexin A)
- PlexB (Plexin B)
- pyd (polychaetoid)
- rg (rugose)
- sdk (sidekick)
- shot (short stop)
- siz (schizo)
- sli (slit)
- spen (split ends)
- stan (starry night)
- Sxl (Sex lethal)
- Ten-a (Tenascin accessory)
- ths (thisbe)
- Toll-7 (Toll-7)
- Tollo (tollo)
- trio (trio)
- tud (tudor)
- unc-13 (unc-13)
- wit (wishful thinking)
- wnd (wallenda)
- Wnt5 (Wnt oncogene analog 5)
- zfh2 (Zn finger homeodomain 2)
